Organism: Homo sapiens
Source: GenCC gene-disease validity submissions

Genes (1):
- GNE (glucosamine (UDP-N-acetyl)-2-epimerase/N-acetylmannosamine kinase): strong (autosomal dominant, Genomics England PanelApp); strong (autosomal dominant, Labcorp Genetics (formerly Invitae)) PMID:10330343 PMID:10356312; supportive (autosomal dominant, Orphanet) PMID:20301343; limited (autosomal dominant, G2P) PMID:10330343 PMID:10356312; 2 more

Disease: sialuria
Identifier: MONDO:0010028
